Organism: Homo sapiens
Source: Harmonizome dataset COMPARTMENTS Curated Protein Localization Evidence Scores
Set type: cellular component
Association: protein-cellular component associations by integrating evidence from manual literature curation
Measurement: association by literature curation

Genes (8):
DAB2IP, SLC4A8, KCNC3, CX3CR1, GABRA5, KCNB1, TACR3, CADM2

Gene set: cell body membrane
The plasma membrane of a cell that bears surface projections such as axons, dendrites, cilia, or flagella, excluding the plasma membrane on cell projections. (Gene Ontology, GO_0044298)
